Alzheimer disease familial
Homo sapiens, Enrichr library Rare Diseases GeneRIF ARCHS4 Predictions

Set type: genes associated with a disease
Resource: https://www.ncbi.nlm.nih.gov/gene/about-generif

Genes (200):
EHD1, WDR1, APH1A, GRN, GNB2, FLII, DENND5A, INF2, ACP2, PICALM, TNS3, CHMP4B, STK40, SLC15A3, CAMTA2, LRP10, SBF1, HCK, TICAM1, CYP27A1, TNFRSF1B, TNFRSF1A, TRIM25, BCL3, TMEM127,
METRNL, PPP1R12C, PLEKHO2, ARF3, ATP6AP1, IFNGR2, DNM2, CAPNS1, NDST1, PLAUR, PLEKHM2, LILRB2, PLXND1, NPL, GNS, ARHGEF2, GAA, MGAT1, CYFIP1, TLN1, WDR81, NUCB1, PIP5K1C, ATP6V0C, TPCN1,
PLD3, PPARD, ARHGAP31, AGPAT3, TPP1, ZER1, PILRA, USF2, TNFAIP2, PRKCD, LRP1, CIC, TAOK2, CDC42BPB, CHST15, UPF1, SLC16A3, DNAJB2, SPSB1, SCAF1, HS1BP3, MAPKAPK2, RAB5C, PSAP, NACC2,
TBC1D9B, PFKFB3, PLXNB2, ABCD1, SDF4, TOLLIP, ISY1-RAB43, GNAI2, TOM1, PPP1R9B, RNF19B, LASP1, CLPTM1, EHBP1L1, C1QC, CTSA, TMBIM1, RAB35, CCR1, MOGS, ARAP1, LAMP1, NADK, ZYX, AP1B1,
PIK3R5, SRC, GAS7, NFE2L1, IL13RA1, CD14, DGCR2, AGAP3, ARL8A, FCGRT, APLP2, SIRPA, NAGLU, CREG1, NCF2, ATP6V1B2, SH3BP5L, ATXN7L3, ATRN, OGFR, NINJ1, MINK1, IFI30, FOSL2, SPHK1,
PDXK, IQSEC1, SKI, MYH9, AP5B1, CD68, ANAPC2, CLIP2, ITGAX, DNAJC5, SEC61A1, TPD52L2, TFE3, CEBPB, CTSD, TTYH3, ACSL1, CSF1R, GNB1, EMILIN2, CTSZ, GAK, CD81, CTSB, SIGLEC9,
SBNO2, SLC43A2, KIAA0930, TMEM63B, ARHGEF10L, RXRA, WBP2, TLR2, ZDHHC5, TNIP1, TGOLN2, PHC2, UNC93B1, RALGDS, HEXB, RNH1, FURIN, PRKACA, VASP, RASSF4, CHPF2, ARHGEF11, ABHD12, CAPZB, PNPLA6,
WDTC1, IGF2R, FAM20C, GRINA, RAPGEF1, ZNF710, SPI1, CLCN7, ANXA11, MAN2B1, SIGLEC1, PACSIN2, FLOT1, ABR, B4GALT5, PPP3R1, MYO9B, ICAM1, OGFRL1, GLUD1, EFHD2, ITPK1, CDC50A, TLR4, OSCAR
